Organism: Homo sapiens
Source: miEAA, GO Annotations indirect mature

microRNAs (10):
hsa-miR-548bb-3p hsa-miR-548d-3p hsa-miR-548ap-3p hsa-miR-548aa hsa-miR-548ac hsa-miR-548h-3p hsa-miR-4307 hsa-miR-4477a hsa-miR-548t-3p hsa-miR-548z

microRNA set: monosaccharide metabolic process (GO:0005996)
